ligand-gated monoatomic anion channel activity
Homo sapiens, Harmonizome dataset GO Molecular Function Annotations 2023

Link: http://amigo.geneontology.org/amigo/term/GO:0099095
Set type: molecular function
Association: gene-molecular function associations from curated gene annotations
Measurement: association by literature curation

Genes (19):
- CFTR (CF transmembrane conductance regulator)
- GABRA1 (gamma-aminobutyric acid type A receptor subunit alpha1)
- GABRA2 (gamma-aminobutyric acid type A receptor subunit alpha2)
- GABRA3 (gamma-aminobutyric acid type A receptor subunit alpha3)
- GABRA4 (gamma-aminobutyric acid type A receptor subunit alpha4)
- GABRA5 (gamma-aminobutyric acid type A receptor subunit alpha5)
- GABRA6 (gamma-aminobutyric acid type A receptor subunit alpha6)
- GABRB1 (gamma-aminobutyric acid type A receptor subunit beta1)
- GABRB2 (gamma-aminobutyric acid type A receptor subunit beta2)
- GABRB3 (gamma-aminobutyric acid type A receptor subunit beta3)
- GABRE (gamma-aminobutyric acid type A receptor subunit epsilon)
- GABRG1 (gamma-aminobutyric acid type A receptor subunit gamma1)
- GABRG2 (gamma-aminobutyric acid type A receptor subunit gamma2)
- GABRG3 (gamma-aminobutyric acid type A receptor subunit gamma3)
- GLRA1 (glycine receptor alpha 1)
- GLRA2 (glycine receptor alpha 2)
- GLRA3 (glycine receptor alpha 3)
- GLRB (glycine receptor beta)
- SLC1A7 (solute carrier family 1 member 7)
